Organism: Homo sapiens
Source: Harmonizome dataset COSMIC Cell Line Gene CNV Profiles
Set type: cell line
Association: gene-cell line associations by copy number variation of gene across cell lines
Measurement: copy number variation by microarray

High copy number (94):
RPL13AP6, BBIP1, MXI1, XPNPEP1, PDCD4, SHOC2, SMNDC1, RNU6-53P, ADRA2A, MIR4680, SPTLC1, AUH, NFIL3, LOC100129316, ZNF451, LINC00475, RAB23, OMD, ROR2, KIAA1586, BAG2, ECM2, MIR4670, IARS1, SNORA84,
BEND6, ADD3, NOL8, LOC100128076, SYK, OGN, MIR3910-2, MIR3910-1, ASPN, PRIM2, LOC100128361, CENPP, IPPK, DST, GPR22, SLC26A3, SLC26A4-AS1, BCAP29, SLC26A4, DUS4L, HBP1, CBLL1, COG5, CCDC71L, PIK3CG,
PRKAR2B, SEM1, TFPI2, GNG11, BET1, LOC100506136, MIR4652, SLC25A13, ASB4, SDHAF3, TFEC, GNGT1, PON2, PON3, DYNC1I1, DLX5, CASD1, DLX6-AS1, COL1A2, PDK4, TAC1, PEG10, TES, PON1, VPS50,
DLX6, SGCE, ASZ1, CALCR, ST7-OT3, MIR489, MIR653, WNT2, CAV2, CFTR, PPP1R9A, CAV1, ST7-AS2, ST7-OT4, ST7, ST7-AS1, CAPZA2, MET, MIR591

Low copy number (5):
- LOC146481
- LOC100130700
- IMMP2L (inner mitochondrial membrane peptidase subunit 2)
- CFHR3 (complement factor H related 3)
- CFHR1 (complement factor H related 1)

Gene list: HS746T
disease: gastric carcinoma (stomach primary (Cell Line Ontology, CLO_0004094)
